Organism: Rattus norvegicus
Source: Gene Ontology annotations
Aspect: biological process
Evidence codes: IEA electronic annotation; ISO sequence orthology

Genes annotated directly (2):
- Coro1c (coronin 1C): involved in, IEA; ISO
- Rreb1 (ras responsive element binding protein 1): involved in, IEA; ISO

Genes annotated directly: involved in, ISO (4):
Coro1b, Enpp2, Src, Vil1

GO term: positive regulation of lamellipodium morphogenesis
Any process that activates or increases the frequency, rate or extent of lamellipodium morphogenesis.
Identifier: GO:2000394
Parent terms: is a positive regulation of developmental process; is a positive regulation of lamellipodium organization; is a regulation of lamellipodium morphogenesis
Regulates: positively regulates lamellipodium morphogenesis
